Organism: Drosophila melanogaster
Source: FlyBase phenotype annotations (phenotypic class, or the anatomical structure affected)
Further genes annotated only to more specific terms: 800

Genes whose perturbation gives this phenotype (85):
- ac (achaete): ac<Hw-49c> (ectopic) PMID:1980740
- amos (absent MD neurons and olfactory sensilla): amos<Tft> (ectopic) PMID:12702684
- Apc2 (Adenomatous polyposis coli 2): Apc2<N175K> PMID:11862214
- ATP6AP2 (ATPase H+ transporting accessory protein 2): ATP6AP2<Δ1> (somatic clone) PMID:23292348
- betaTub60D (beta-Tubulin at 60D): βTub60D<Pin-1> (pupal stage) PMID:35111755
- br (broad): br<BRcore.NS.Z3.hs> (heat sensitive) PMID:11959833; br<BRcore.Z4.hs> (heat sensitive) PMID:11959833
- bs (blistered): bs<2R14> PMID:15239956
- Cdc27 (Cell division cycle 27): Cdc27<L7123> PMID:12082146
- Cdk1 (Cyclin-dependent kinase 1): Cdk1<E1-24> (somatic clone) PMID:15110045
- Cdk7 (Cyclin-dependent kinase 7): Cdk7<P140S> PMID:12221129
- cpb (capping protein beta): cpb<unspecified> (somatic clone) PMID:16143599
- CSN8 (COP9 signalosome subunit 8): CSN8<unspecified> (somatic clone) PMID:18298797
- ctp (cut up): ctp<G0432>; ctp<G0204>; ctp<G0244a>; 1 more
- Dcp-1 (Death caspase-1): Dcp-1<Prev1> (increased number) PMID:16906130
- Dcr-1 (Dicer-1): Dcr-1<Q1147X> (somatic clone) PMID:19047376
- Ddc (Dopa decarboxylase): Ddc<unspecified> (somatic clone) PMID:15998724
- Dok (Downstream of kinase): Dok<PG155> PMID:16339186
- Dr (Drop): Dr<Δ68> (ectopic, somatic clone) PMID:16093324
- dsh (dishevelled): dsh<1> PMID:12072470
- E(spl)m8-HLH (Enhancer of split m8, helix-loop-helix): E(spl)m8-HLH<gypsy\su(Hw)BR-430> PMID:15975935; E(spl)m8-HLH<Sm.gypsy\su(Hw)BR-430> PMID:15975935
- E-3c7 (Enhancer on chromosome 3-complementation group c): E-3c7<7> PMID:15998720
- Egfr (Epidermal growth factor receptor): Egfr<top-CA> PMID:28306127; Egfr<f7> PMID:28306127; Egfr<f11> (cell non-autonomous, somatic clone) PMID:1980740; 1 more
- Ehbp1 (Eps15 homology domain containing protein-binding protein 1): Ehbp1<A28> (somatic clone) PMID:22213802; Ehbp1<N8> (somatic clone) PMID:22213802; Ehbp1<O4> (somatic clone) PMID:22213802; 1 more
- endos (endosulfine): endos<S067006> PMID:21852956
- f (forked): f<36a>; f<HMS02251> PMID:25605786
- Fas2 (Fasciclin 2): Fas2<G0439>
- fw (furrowed): fw<42> PMID:23973164
- gcm (glial cells missing): gcm<Pyx> (increased number) PMID:23300465
- grh (grainy head): grh<IM> (somatic clone, increased number) PMID:14706698; grh<IM> (somatic clone) PMID:14706698
- gro (groucho): gro<E48> (ectopic, somatic clone) PMID:12466194
- H (Hairless): H<E31> (somatic clone) PMID:21765394
- HIPP1 (HP1 and insulator partner protein 1): HIPP1<ΔCLD14.3> (adult stage, increased number) PMID:35092858; HIPP1<ΔCLD31.2> (adult stage, increased number) PMID:35092858
- Hsp83 (Heat shock protein 83): Hsp83<e1D> PMID:16183907; Hsp83<e3A> PMID:16183907; Hsp83<e6D> PMID:16183907; 1 more
- l(1)G0094 (lethal (1) G0094): l(1)G0094<G0094>
- l(1)G0141: l(1)G0141<G0141>
- l(1)G0151: l(1)G0151<G0151>
- l(1)G0175 (lethal (1) G0175): l(1)G0175<G0175>
- l(1)G0187: l(1)G0187<G0187>
- l(1)G0226 (lethal (1) G0226): l(1)G0226<G0226>
- l(1)G0287: l(1)G0287<G0287>
- l(3)Me10 (lethal (3) Me10): l(3)Me10<1> (somatic clone) PMID:15110045
- lace (lace): lace<k05305> PMID:12702658
- larp (La related protein): larp<mtr-null> PMID:19631203
- Max (Max): Max<1> (somatic clone)
- Mo25 (Mo25): Mo25<00274> (somatic clone, increased number) PMID:15975907
- mrn (marionette): mrn<EP3605> (pharate adult stage) PMID:17339330
- Mrtf (Myocardin-related transcription factor): Mrtf<EPg37532> PMID:15239956; Mrtf<Δ7> PMID:15239956
- Myc (Myc): Myc<G0139>
- N (Notch): N<spl-1> PMID:2338245; N<l1N-ts1> (heat sensitive) PMID:12154126; N<55e11> (ectopic) PMID:17898168
- numb (numb): numb<hs.PU> (heat sensitive) PMID:21765394
- Orct2 (Organic cation transporter 2): Orct2<R107> (somatic clone) PMID:16774996
- pasha (partner of drosha): pasha<KO> (somatic clone) PMID:19047376
- phyl (phyllopod): phyl<2245> (somatic clone) PMID:11526076; phyl<2> (somatic clone) PMID:11526076; phyl<2> (somatic clone) PMID:15148389
- pix (pixie): pix<3c2> PMID:15998720; pix<3c3> PMID:15998720
- pnr (pannier): pnr<MD237> PMID:11901120
- prg (piragua): prg<3> (somatic clone) PMID:28011160
- pwn (pawn): pwn<14S7> PMID:12801644; pwn<14S7>
- pyd (polychaetoid): pyd<tex2> PMID:18423436; pyd<tex1> PMID:18423436
- Rab11 (Rab11): Rab11<mo> PMID:16172984
- rad50 (rad50): rad50<Δ5.1> PMID:15296753
- Rala (Ras-like protein A): Rala<G0138>; Rala<EE1> PMID:17179082
- RpL14 (Ribosomal protein L14): RpL14<1> PMID:14597387
- RpL15 (Ribosomal protein L15): RpL15<unspecified> PMID:15687284
- RpL38 (Ribosomal protein L38): RpL38<2b1> PMID:15520262; RpL38<2b1> PMID:15998720; RpL38<NC21> PMID:15520262; 5 more
- RpL5 (Ribosomal protein L5): RpL5<2d1> PMID:15998720; RpL5<2d1> PMID:15520262; RpL5<2d2> PMID:15998720
- RpLP1 (Ribosomal protein LP1): RpLP1<beo> PMID:11732091
- rumi (rumi): rumi<unspecified> (somatic clone, temperature conditional) PMID:18243100; rumi<44> (somatic clone, temperature conditional) PMID:18243100
- Sb (Stubble): Sb<63b> PMID:14668391; Sb<Spi> PMID:16322506; Sb<1> PMID:16322506; 2 more
- sc (scute): sc<A> PMID:28306017; sc<L3> PMID:28306017; sc<e> PMID:28306017; 1 more
- sens (senseless): sens<E2> (cell autonomous, somatic clone) PMID:10975525; sens<E2> (somatic clone) PMID:15148389
- seq (sequoia): seq<Q8> (somatic clone) PMID:19444309; seq<R1> (somatic clone) PMID:19444309; seq<N22> (somatic clone) PMID:19444309; 3 more
- sina (seven in absentia): sina<SH> PMID:17561381; sina<SH> (ectopic) PMID:17561381
- Smox (Smad on X): Smox<G0348>
- sn (singed): sn<P1>; sn<P2>
- sna (snail): sna<Sco> PMID:9175495
- spdo (sanpodo): spdo<C55> (somatic clone) PMID:20053677; spdo<C55> (somatic clone) PMID:23609534
- Syx13 (Syntaxin 13): Syx13<ff16> PMID:11732848
- tefu (telomere fusion): tefu<atm-7> (P-stage) PMID:15296750; tefu<atm-2> (P-stage) PMID:15296750; tefu<atm-3> (P-stage) PMID:15296750; 4 more
- temp (tempura): temp<B> (somatic clone) PMID:24492843; temp<A> (somatic clone) PMID:24492843; temp<D> (somatic clone) PMID:24492843; 4 more
- Top1 (Topoisomerase 1): Top1<G0278>
- Torsin (torsin): Torsin<KO78> PMID:22022556; Torsin<KO13> PMID:22022556
- Trf2 (TATA box binding protein-related factor 2): Trf2<P1> (ectopic) PMID:17015475
- tsr (twinstar): tsr<ntf> PMID:11175754
- vri (vrille): vri<2> (somatic clone) PMID:12835382; vri<1> (somatic clone) PMID:12835382; vri<5R7.2> (somatic clone) PMID:12835382
- y (yellow): y<1> PMID:16272418; y<bl> PMID:16272418; y<59b> PMID:16272418; 4 more

Phenotype: chaeta
A sensillum with a long, unicellular, setiform outgrowth that is strongly chitinized.
Identifier: FBbt:00005177
Synonyms: sensillum chaeticum
Parent terms: is a eo-type sensillum
Child terms with annotated genes: adult head bristle (245); mesothoracic bristle (279); metathoracic bristle (15); surstylar tooth (1); surstylar long bristle (2); hypandrial bristle (3); taste bristle (47); mechanosensory chaeta (795); prothoracic bristle (45); hypogynial bristle (8)
